Organism: Rattus norvegicus
Source: Gene Ontology annotations
Aspect: biological process
Evidence codes: IEP expression pattern; ISO sequence orthology

Genes annotated directly (6):
- Si (sucrase-isomaltase): involved in, IEP PMID:18313392
- Hif1a (hypoxia inducible factor 1 subunit alpha): acts upstream of or within, ISO
- Tmigd1 (transmembrane and immunoglobulin domain containing 1): acts upstream of or within, ISO
- Cdkn1a (cyclin-dependent kinase inhibitor 1A): involved in, IEP PMID:20466941
- Tyms (thymidylate synthetase): involved in, IEP PMID:1260861
- Hoxa5 (homeo box A5): acts upstream of or within, ISO

GO term: intestinal epithelial cell maturation
The developmental process, independent of morphogenetic (shape) change, that is required for a columna/cuboidal epithelial cell of the intestine to attain its fully functional state. A columnar/cuboidal epithelial cell of the intestine mature as they migrate from the intestinal crypt to the villus.
Identifier: GO:0060574
Parent terms: is a columnar/cuboidal epithelial cell maturation; part of intestinal epithelial cell development
